Organism: Mus musculus
Source: Gene Ontology annotations
Aspect: cellular component
Evidence codes: IDA direct assay; IEA electronic annotation; ISO sequence orthology

Genes annotated directly (6):
- Cryab (crystallin, alpha B): located in, ISO; IEA
- Des (desmin): located in, IEA; ISO
- Fkrp (fukutin related protein): is active in, IDA PMID:23817215
- Myh7b: located in, IDA PMID:22422726
- Myl2: located in, IEA; ISO
- Tnni3: located in, IEA; ISO

Genes annotated directly: located in, ISO (4):
- Hspb1 (heat shock protein family B (small) member 1)
- Mybpc3
- Lmod2
- Tnnt2

GO term: cardiac myofibril
A cardiac myofibril is a myofibril specific to cardiac muscle cells.
Identifier: GO:0097512
Parent terms: is a myofibril
